Organism: Xenopus tropicalis
Source: Gene Ontology annotations
Aspect: biological process
Evidence codes: IBA biological aspect of ancestor

Genes annotated directly: involved in, IBA (11):
nr1d1, nr1d2, nr1h2, nr1h4, nr1h5, nr1i2, nr1i3, ppara, ppard, pparg, vdr

Further genes annotated to more specific terms (32):
- alpk1 (alpha kinase 1)
- ar (androgen receptor)
- dhx58 (DEXH-box helicase 58)
- esr1 (estrogen receptor 1)
- esr2 (estrogen receptor 2)
- fam120b (family with sequence similarity 120 member B)
- gper1 (G protein-coupled estrogen receptor 1)
- ifih1 (interferon induced, with helicase C domain 1)
- mavs (mitochondrial antiviral signaling protein)
- nr3c1 (nuclear receptor subfamily 3 group C member 1)
- nr3c2 (nuclear receptor subfamily 3 group C member 2)
- pgr (progesterone receptor)
- rara (retinoic acid receptor alpha)
- rarb (retinoic acid receptor beta)
- rarg (retinoic acid receptor gamma)
- rigi (RNA sensor RIG-I)
- ripk2 (receptor interacting serine/threonine kinase 2)
- rwdd1 (RWD domain containing 1)
- rxra (retinoid X receptor alpha)
- rxrb (retinoid X receptor beta)
- rxrg (retinoid X receptor gamma)
- src (SRC proto-oncogene, non-receptor tyrosine kinase)
- thra (thyroid hormone receptor alpha)
- thrb (thyroid hormone receptor, beta)
- tifa (TRAF-interacting protein with forkhead-associated domain)
- tlr7 (toll like receptor 7)
- tnip2 (TNFAIP3 interacting protein 2)
- traf3ip3 (TRAF3 interacting protein 3)
- trip4 (thyroid hormone receptor interactor 4)
- ube3a (ubiquitin protein ligase E3A (human papilloma virus E6-associated protein, Angelman syndrome))
- unc93b1 (unc-93 homolog B1, TLR signaling regulator)
- xiap (X-linked inhibitor of apoptosis)

GO term: intracellular receptor signaling pathway
The series of molecular signals initiated by a ligand binding to a receptor located within a cell.
Identifier: GO:0030522
Synonyms: intracellular receptor mediated signaling pathway; intracellular receptor-mediated signaling pathway; intracellular receptor-mediated signalling pathway
Parent terms: is a intracellular signal transduction
Child terms with annotated genes: cytoplasmic pattern recognition receptor signaling pathway (12); nuclear receptor-mediated signaling pathway (21)
